Organism: Macaca mulatta
Source: Gene Ontology annotations
Aspect: biological process
Evidence codes: IEA electronic annotation

Genes annotated directly (2):
- ITGAL (integrin subunit alpha L): involved in, IEA
- F11R (F11 receptor): involved in, IEA

GO term: memory T cell extravasation
The migration of a memory T cell from the blood vessels into the surrounding tissue. A memory T cell is a distinctly differentiated long-lived T cell that has the phenotype CD45RO-positive and CD127-positive.
Identifier: GO:0035683
Synonyms: memory T-cell extravasation
Parent terms: is a T cell extravasation
